Marfanoid Mental Retardation Syndrome, Autosomal
Homo sapiens, Rat Genome Database disease ontology annotations

Identifier: DOID:9006754
Synonyms: marfanoid habitus and intellectual disability
Parent terms: is a intellectual disability; is a Marfan syndrome; is a Facies
Evidence codes: IAGP association of genotype and phenotype

Genes annotated directly (61):
- EHMT1 (euchromatic histone lysine methyltransferase 1): IAGP from ClinVar PMID:25741868
- NTMT2 (N-terminal Xaa-Pro-Lys N-methyltransferase 2): IAGP from ClinVar PMID:25741868
- DSCAML1 (DS cell adhesion molecule like 1): IAGP from ClinVar PMID:25741868
- CHD3 (chromodomain helicase DNA binding protein 3): IAGP from ClinVar PMID:25741868
- KCNB1 (potassium voltage-gated channel subfamily B member 1): IAGP from ClinVar PMID:25741868
- BEGAIN (brain enriched guanylate kinase associated): IAGP from ClinVar PMID:25741868
- WSCD2 (WSC domain sialate O sulfotransferase 2): IAGP from ClinVar PMID:25741868
- RALGAPB (Ral GTPase activating protein non-catalytic subunit beta): IAGP from ClinVar PMID:25741868
- ZBTB20 (zinc finger and BTB domain containing 20): IAGP from ClinVar PMID:25741868
- CIC (capicua transcriptional repressor): IAGP from ClinVar PMID:25741868
- STK11 (serine/threonine kinase 11): IAGP from ClinVar PMID:25741868
- CDH5 (cadherin 5): IAGP from ClinVar PMID:25741868
- CHD8 (chromodomain helicase DNA binding protein 8): IAGP from ClinVar PMID:25741868
- TAPBPL (TAP binding protein like): IAGP from ClinVar PMID:25741868
- ATP1A1 (ATPase Na+/K+ transporting subunit alpha 1): IAGP from ClinVar PMID:25741868
- FBN2 (fibrillin 2): IAGP from ClinVar PMID:25741868
- NUP205 (nucleoporin 205): IAGP from ClinVar PMID:25741868
- DLG4 (discs large MAGUK scaffold protein 4): IAGP from ClinVar PMID:25741868
- NFIB (nuclear factor I B): IAGP from ClinVar PMID:25741868
- AMFR (autocrine motility factor receptor): IAGP from ClinVar PMID:25741868
- ATXN2L (ataxin 2 like): IAGP from ClinVar PMID:25741868
- GABRA1 (gamma-aminobutyric acid type A receptor subunit alpha1): IAGP from ClinVar PMID:18414213
- CERS2 (ceramide synthase 2): IAGP from ClinVar PMID:25741868
- GLT8D2 (glycosyltransferase 8 domain containing 2): IAGP from ClinVar PMID:25741868
- ASXL3 (ASXL transcriptional regulator 3): IAGP from ClinVar PMID:25741868
- NFIX (nuclear factor I X): IAGP from ClinVar PMID:25741868
- TBR1 (T-box brain transcription factor 1): IAGP from ClinVar PMID:25741868
- MTREX (Mtr4 exosome RNA helicase): IAGP from ClinVar PMID:25741868
- ZBTB18 (zinc finger and BTB domain containing 18): IAGP from ClinVar PMID:25741868
- B3GLCT (beta 3-glucosyltransferase): IAGP from ClinVar PMID:25741868
- DSP (desmoplakin): IAGP from ClinVar PMID:25741868
- NKAP (NFKB activating protein): IAGP PMID:31587868
- RANBP10 (RAN binding protein 10): IAGP from ClinVar PMID:25741868
- APOB (apolipoprotein B): IAGP from ClinVar PMID:25741868
- SACK1H (scaffolding CK1 anchoring protein H): IAGP from ClinVar PMID:25741868
- NEU3 (neuraminidase 3): IAGP from ClinVar PMID:25741868
- NF2 (NF2, moesin-ezrin-radixin like (MERLIN) tumor suppressor): IAGP from ClinVar PMID:25741868
- CNP (2',3'-cyclic nucleotide 3' phosphodiesterase): IAGP from ClinVar PMID:25741868
- DKK3 (dickkopf Wnt signaling pathway inhibitor 3): IAGP from ClinVar PMID:25741868
- PKD1L2 (polycystin 1 like 2 (gene/pseudogene)): IAGP from ClinVar PMID:25741868
- FKBP8 (FKBP prolyl isomerase 8): IAGP from ClinVar PMID:25741868
- EMILIN3 (elastin microfibril interfacer 3): IAGP from ClinVar PMID:25741868
- CREBBP (CREB binding lysine acetyltransferase): IAGP from ClinVar PMID:25741868
- ZEB2 (zinc finger E-box binding homeobox 2): IAGP from ClinVar PMID:25741868
- ARID1A (AT-rich interaction domain 1A): IAGP from ClinVar PMID:25741868
- ZBTB46 (zinc finger and BTB domain containing 46): IAGP from ClinVar PMID:25741868
- CLDN11 (claudin 11): IAGP from ClinVar PMID:25741868
- TPCN2 (two pore segment channel 2): IAGP from ClinVar PMID:25741868
- TAF1 (TATA-box binding protein associated factor 1): IAGP from ClinVar PMID:25741868
- SIDT1 (SID1 transmembrane family member 1): IAGP from ClinVar PMID:25741868
- ARID1B (AT-rich interaction domain 1B): IAGP from ClinVar PMID:25533962; IAGP from ClinVar PMID:25741868
- CIT (citron rho-interacting serine/threonine kinase): IAGP from ClinVar PMID:25741868
- SPAG9 (sperm associated antigen 9): IAGP from ClinVar PMID:25741868
- SLC6A1 (solute carrier family 6 member 1): IAGP from ClinVar PMID:25741868
- PICALM (phosphatidylinositol binding clathrin assembly protein): IAGP from ClinVar PMID:25741868
- BCL11A (BCL11 transcription factor A): IAGP from ClinVar PMID:25741868
- COL6A3 (collagen type VI alpha 3 chain): IAGP from ClinVar PMID:25741868
- MED13L (mediator complex subunit 13L): IAGP from ClinVar PMID:25741868
- DDX3X (DEAD-box helicase 3 X-linked): IAGP from ClinVar PMID:25741868
- SCN2A (sodium voltage-gated channel alpha subunit 2): IAGP from ClinVar PMID:25741868
- PNPLA6 (patatin like domain 6, lysophospholipase): IAGP from ClinVar PMID:25741868
